P granule
Caenorhabditis elegans, Gene Ontology annotations

A small cytoplasmic, non-membranous RNA/protein complex aggregate in the primordial germ cells of many higher eukaryotes.

Identifier: GO:0043186
Parent terms: is a cytoplasmic ribonucleoprotein granule; part of germ plasm
Aspect: cellular component
Evidence codes: IBA biological aspect of ancestor; IDA direct assay; IEA electronic annotation; ISS sequence or structural similarity

Genes annotated directly (69):
- alg-3 (Argonaute (plant)-Like Gene): located in, IDA PMID:20133686
- alg-4 (Putative protein tag-76): located in, ISS PMID:20133686
- alg-5 (Protein argonaute-2): is active in, IDA PMID:28645154
- asd-2 (K Homology domain-containing protein;RNA-binding protein asd-2): located in, IDA PMID:17676955; IEA
- car-1 (Protein LSM14 homolog car-1): located in, IDA PMID:16221731; IDA PMID:16247027; IDA PMID:16267265; IDA PMID:24367695
- ccf-1 (CCR4-NOT transcription complex subunit 7): located in, IDA PMID:18692039
- cgh-1 (ATP-dependent RNA helicase cgh-1): located in, IDA PMID:11546739; IDA PMID:24367695; IEA
- cid-1 (4Fe-4S ferredoxin-type domain-containing protein): located in, IDA PMID:19804759
- csr-1 (Piwi domain-containing protein): located in, IDA PMID:19804758
- dcap-1 (mRNA-decapping enzyme 1): located in, IDA PMID:18692039
- dcap-2 (m7GpppN-mRNA hydrolase dcap-2): located in, IDA PMID:16207815; IDA PMID:18692039
- ddx-19 (RNA helicase): located in, IDA PMID:20223759
- deps-1 (P-granule-associated protein deps-1): located in, IDA PMID:18234720
- dpf-3 (Dipeptidyl Peptidase Four (IV) family): is active in, IDA PMID:33852894
- drh-3 (Helicase ATP-binding domain-containing protein): located in, IDA PMID:19804758
- ego-1 (RNA-directed RNA polymerase): located in, IDA PMID:19804758
- fbf-2 (Fem-3 mRNA-binding factor 2): located in, IDA PMID:22991439
- gld-1 (Female germline-specific tumor suppressor gld-1): located in, IDA PMID:8948583; IEA
- gld-2 (Poly(A) RNA polymerase gld-2;polynucleotide adenylyltransferase): located in, IDA PMID:12239571
- gld-3 (Defective in germ line development protein 3): located in, IDA PMID:12431376; IDA PMID:19461891
- gld-4 (Poly(A) RNA polymerase gld-4): is active in, IDA PMID:19339688
- glh-1 (ATP-dependent RNA helicase glh-1): is active in, IBA | located in, IDA PMID:17699606; IDA PMID:8943022; IEA
- glh-2 (ATP-dependent RNA helicase glh-2): is active in, IBA | located in, IDA PMID:8943022; IEA
- glh-3 (ATP-dependent RNA helicase glh-3): is active in, IBA | located in, IDA PMID:10851135; IEA
- glh-4 (ATP-dependent RNA helicase glh-4): located in, IDA PMID:10851135; IEA
- gls-1 (Germline survival defective-1): is active in, IDA PMID:19339688 | located in, IDA PMID:19461891
- ife-1 (Eukaryotic translation initiation factor 4E-1;eIF-4F 25 kDa subunit): located in, IDA PMID:11641215
- ifet-1 (Translational repressor ifet-1): located in, IDA PMID:23264733
- laf-1 (ATP-dependent RNA helicase laf-1): is active in, IBA | located in, IDA PMID:19361491; IDA PMID:26015579; IEA
- mbk-2 (Dual specificity tyrosine-phosphorylation-regulated kinase mbk-2): located in, IDA PMID:12967564
- meg-1 (Protein meg-1): located in, IDA PMID:18202375
- meg-2 (Protein meg-2): located in, IDA PMID:18202375
- meg-3 (uncharacterized protein): located in, IDA PMID:25535836
- meg-4 (J domain-containing protein): located in, IDA PMID:25535836
- mex-3 (Growth-regulating factor;K Homology domain-containing protein): located in, IDA PMID:19100255; IDA PMID:8861905
- mex-5 (Zinc finger protein mex-5): located in, IDA PMID:12588843; IEA
- mex-6 (Zinc finger protein mex-6): located in, IDA PMID:12588843; IEA
- mut-14 (RNA helicase): is active in, IBA | located in, IEA
- nhl-2 (B box-type domain-containing protein): located in, IDA PMID:18652816; IDA PMID:19269369
- npp-10 (Nuclear pore complex protein Nup98): located in, IDA PMID:20335358
- oma-1 (CCCH-type zinc finger protein oma-1): located in, IDA PMID:12296824; IDA PMID:12781695; IEA
- oma-2 (CCCH-type zinc finger protein oma-2): located in, IDA PMID:12296824; IEA
- paa-1 (putative serine/threonine-protein phosphatase PP2A regulatory subunit): located in, IDA PMID:23336080
- pab-1 (Polyadenylate-binding protein): located in, IDA PMID:18692039; IDA PMID:24367695
- pan-1 (P-granule-associated novel protein 1): located in, IDA PMID:22342905
- par-1 (Serine/threonine-protein kinase par-1): located in, IDA PMID:18652816
- par-3 (PDZ domain-containing protein;Partitioning defective protein 3): located in, IDA PMID:18652816
- par-6 (Partitioning defective protein 6): located in, IDA PMID:18652816
- parn-1 (3'-5' exoribonuclease parn-1): located in, IDA PMID:26919432
- pgl-1 (Guanyl-specific ribonuclease pgl-1): located in, IDA PMID:19361491; IDA PMID:26015579; IDA (part of germ line) PMID:28182654; IDA PMID:9741628
- pgl-2 (P granule abnormality protein 2): located in, IDA PMID:15238518
- pgl-3 (Guanyl-specific ribonuclease pgl-3): located in, IDA PMID:15238518; IDA PMID:18498356
- pie-1 (Pharynx and intestine in excess protein 1): located in, IDA PMID:8751440; IEA
- plp-1 (Transcriptional activator plp-1): located in, IDA PMID:19084000
- pos-1 (RNA-binding protein pos-1): located in, IDA PMID:9834181; IEA
- prg-1 (Piwi-like protein 1): is active in, IBA | located in, IDA PMID:18501605; IDA PMID:18571452
- puf-5 (Pumilio domain-containing protein 5): located in, IDA PMID:17234175
- puf-8 (PUM-HD domain-containing protein): located in, IDA PMID:19100255
- rde-12 (DEAD-box ATP-dependent RNA helicase rde-12): is active in, IBA | located in, IDA PMID:20223759; IDA PMID:24684930; IDA PMID:24684931; IEA
- sir-2.4 (NAD-dependent protein deacetylase sir-2.4): located in, IDA PMID:24013546
- snr-1 (Small nuclear ribonucleoprotein Sm D3): located in, IDA PMID:12225665
- snr-3 (Sm domain-containing protein;putative small nuclear ribonucleoprotein Sm D1): located in, IDA PMID:12225665
- snr-6 (putative small nuclear ribonucleoprotein E): located in, IDA PMID:12225665
- snr-7 (putative small nuclear ribonucleoprotein G): is active in, IBA | located in, IDA PMID:12225665
- spn-4 (RRM domain-containing protein): located in, IDA PMID:12702662
- tag-250 (Putative protein tag-250): is active in, IBA
- tiar-1 (Cytotoxic granule-associated RNA binding protein tiar-1;RRM domain-containing protein): located in, IDA PMID:23913578
- vbh-1 (RNA helicase): is active in, IBA | located in, IDA PMID:17868112; IDA PMID:22674898; IEA
- wago-1 (Argonaute protein wago-1): located in, IDA PMID:19800275

Genes annotated directly: located in, IEA (30):
B0511.6, C35D6.4, C46F11.4, ccch-1, ccch-2, ccch-5, dct-13, ddx-10, ddx-17, ddx-23, ddx-27, ddx-46, eif-4A3, F33D11.10, F38C2.7, F57B9.3, H20J04.4, inf-1, mel-46, mex-1, moe-3, sacy-1, T26G10.1, Y116A8C.19, Y116A8C.20,
Y54G11A.3, Y60A9.3, Y94H6A.5, ZK512.2, ZK686.2

Complexes and other annotated entities (1):
- gls-1-gld-3 complex: located in, IDA PMID:19461891
